Disease: congenital myopathy 9A
Species: Danio rerio
Database: Alliance of Genome Resources disease annotations
Description: A congenital myopathy that is characterized by neonatal hypotonia, poor feeding, fractures of the long bones, and respiratory insufficiency and that has material basis in homozygous mutation in the FXR1 gene on chromosome 3q28.
Identifier: DOID:0081343
Synonyms: CMYO9A; CMYP9A; congenital myopathy 9A with respiratory insufficiency and bone fractures; congenital myopathy with respiratory insufficiency and bone fractures; MYORIBF
Parent terms: is a autosomal recessive disease; is a congenital myopathy; is a respiratory failure; is a Bone Fractures
Evidence codes: IEA electronic annotation

Associated genes (1):
- fxr1 (FMR1 autosomal homolog 1): implicated via orthology, IEA based on FXR1 (Hsa)
